# centromeric DNA binding

Organism: Homo sapiens
Source: miEAA, miRPathDB GO Molecular function mature

microRNAs (1):
hsa-miR-101-3p
